SLK (Homo sapiens): relations recorded in curated interaction databases

SLK interacts with ABI1 (BioGRID) [PMID 35831314]; ADRM1 (BioGRID) [PMID 35831314]; AIFM1 (IntAct/BioGRID) [PMID 30021884]; ANKRD39 (BioGRID) [PMID 33961781]; ARHGEF1 (BioGRID) [PMID 26344197]; ATP5PB (BioGRID) [PMID 33961781]; ATP6V0A1 (BioGRID) [PMID 33961781]; BAG2 (BioGRID) [PMID 33961781]; BAP1 (BioGRID) [PMID 35446349]; BBS1 (BioGRID) [PMID 33961781]; BORCS8 (BioGRID) [PMID 33961781]; BYSL (BioGRID) [PMID 35271311]; C8orf76 (BioGRID) [PMID 33961781]; CAMK4 (IntAct/BioGRID) [PMID 32707033]; CASP3 (HPRD) [PMID 10611247]; CCNF (BioGRID) [PMID 36114006]; CCR1 (BioGRID) [PMID 33961781]; CCT4 (BioGRID) [PMID 35831314]; CDC5L (IntAct/BioGRID) [PMID 32707033]; CDH1 (BioGRID) [PMID 25468996]; CFTR (IntAct) [PMID 36012204]; CLIP1 (BioGRID) [PMID 35271311]; CLSTN1 (IntAct/BioGRID/HPRD) [PMID 12421765]; CLTC (BioGRID) [PMID 35831314]; COPS5 (BioGRID) [PMID 31950832].
SLK interacts with DAPK2 (IntAct/BioGRID) [PMID 32707033]; DCAF15 (BioGRID) [PMID 31452512]; DDX27 (IntAct/BioGRID) [PMID 32707033]; DNAJC8 (BioGRID) [PMID 33961781]; DYNC1H1 (BioGRID) [PMID 35831314]; EFTUD2 (BioGRID) [PMID 28515276]; EIF4B (BioGRID) [PMID 35831314]; EIF4G1 (BioGRID) [PMID 35831314]; ELOB (BioGRID) [PMID 35831314]; ENSA (IntAct/BioGRID) [PMID 32707033]; EP300 (BioGRID) [PMID 33742100]; EXOSC2 (IntAct/BioGRID) [PMID 32707033]; FGB (IntAct/BioGRID) [PMID 28514442, 33961781]; FNDC5 (BioGRID) [PMID 33961781]; GABARAP (IntAct) [PMID 20562859]; GATA4 (IntAct/BioGRID) [PMID 35140242]; GBF1 (BioGRID) [PMID 31519766]; GNS (BioGRID) [PMID 35831314]; GSPT1 (BioGRID) [PMID 35831314]; GTF2E2 (IntAct/BioGRID) [PMID 28514442, 33961781]; GYG1 (IntAct/BioGRID) [PMID 32707033]; GYS1 (IntAct/BioGRID) [PMID 32707033]; HAT1 (BioGRID) [PMID 35831314]; HGH1 (BioGRID) [PMID 22863883]; HGS (BioGRID) [PMID 22863883].
SLK interacts with HNRNPA1 (BioGRID) [PMID 35831314]; HNRNPF (BioGRID) [PMID 35831314]; HSPA1A (BioGRID) [PMID 33961781]; HSPA1B (BioGRID) [PMID 33961781]; HSPA2 (BioGRID) [PMID 33961781]; HSPA4L (BioGRID) [PMID 35831314]; HSPA7 (BioGRID) [PMID 33961781]; HSPA8 (BioGRID) [PMID 32687490, 33961781]; HSPA9 (IntAct/BioGRID) [PMID 30021884]; HSPH1 (BioGRID) [PMID 35831314]; IKBKE (IntAct) [PMID 17353931]; IMMP2L (IntAct) [PMID 31617661]; IMPDH2 (BioGRID) [PMID 35831314]; IPO5 (BioGRID) [PMID 35831314]; IPO9 (BioGRID) [PMID 35831314]; KEAP1 (IntAct/BioGRID) [PMID 19615732, 23382044, 24322982]; KIF2A (BioGRID) [PMID 35831314]; KIF5B (BioGRID) [PMID 35831314]; KIFBP (BioGRID) [PMID 33961781]; KLC1 (BioGRID) [PMID 35831314]; LARP1 (BioGRID) [PMID 35831314]; LRPPRC (BioGRID) [PMID 35831314]; LRRK2 (IntAct) [PMID 31046837]; MAGEL2 (BioGRID) [PMID 34265304]; MAP2K1 (IntAct/BioGRID) [PMID 32707033].
SLK interacts with MAP4 (BioGRID) [PMID 26344197, 35831314]; MAPK1IP1L (IntAct/BioGRID) [PMID 32707033]; MCM3 (BioGRID) [PMID 35831314]; MCM7 (BioGRID) [PMID 35831314]; MED17 (BioGRID) [PMID 33961781]; MED4 (IntAct/BioGRID) [PMID 25281560]; MILR1 (BioGRID) [PMID 33961781]; MOB1B (BioGRID) [PMID 33961781]; MRPL43 (IntAct/BioGRID) [PMID 26186194, 28514442, 33961781]; NAA40 (BioGRID) [PMID 33916271]; NEURL4 (IntAct) [PMID 29426014]; NONO (BioGRID) [PMID 22939629]; NRBP1 (BioGRID) [PMID 35831314]; NSFL1C (BioGRID) [PMID 26344197]; NSRP1 (BioGRID) [PMID 35271311]; NTRK1 (BioGRID) [PMID 25921289]; OGA (BioGRID) [PMID 35831314]; OSBP (BioGRID) [PMID 35831314]; PAX7 (IntAct/BioGRID) [PMID 35140242]; PBK (BioGRID) [PMID 35831314]; PDCD4 (BioGRID) [PMID 35831314]; PDZK1 (BioGRID) [PMID 14531806]; PFN2 (BioGRID) [PMID 35831314]; PHLPP1 (BioGRID) [PMID 33397691]; PIP4K2C (BioGRID) [PMID 35831314].
SLK interacts with PITHD1 (BioGRID) [PMID 26344197]; PLEKHA4 (BioGRID) [PMID 31091453]; PPP1CA (BioGRID) [PMID 35831314]; PPP1CB (BioGRID) [PMID 35831314]; PPP1R2 (BioGRID) [PMID 26344197]; PPP2R5A (BioGRID) [PMID 35831314]; PRKCA (BioGRID) [PMID 35831314]; PRKN (BioGRID) [PMID 35256949]; PSAP (BioGRID) [PMID 35831314]; PSMA1 (BioGRID) [PMID 35831314]; PSMB7 (BioGRID) [PMID 35831314]; PSMC5 (BioGRID) [PMID 35831314]; PSMD10 (BioGRID) [PMID 35831314]; PTPN23 (BioGRID) [PMID 35271311]; PURA (BioGRID) [PMID 35831314]; RABGAP1 (BioGRID) [PMID 35831314]; RABL2A (BioGRID) [PMID 22939629]; RAD50 (BioGRID) [PMID 35831314]; RBM28 (IntAct/BioGRID) [PMID 32707033]; RBM8A (BioGRID) [PMID 26344197]; RBMX (BioGRID) [PMID 35831314]; RHBDD1 (BioGRID) [PMID 31177093]; RHBDF2 (BioGRID) [PMID 31177093]; RHOA (BioGRID) [PMID 31871319]; RHOB (BioGRID) [PMID 31871319, 34079125].
SLK interacts with RHOC (BioGRID) [PMID 31871319]; RHOD (BioGRID) [PMID 33961781]; RICTOR (BioGRID) [PMID 35973513]; RIPK2 (IntAct/BioGRID) [PMID 32707033]; RPAP3 (BioGRID) [PMID 35831314]; RRAGC (BioGRID) [PMID 35831314]; RRM2 (IntAct/BioGRID) [PMID 32707033]; RUVBL1 (BioGRID) [PMID 35271311]; RUVBL2 (BioGRID) [PMID 35271311]; SAP18 (BioGRID) [PMID 33961781]; SEC23IP (BioGRID) [PMID 35831314]; SFN (BioGRID) [PMID 26344197, 35831314]; SMS (BioGRID) [PMID 35831314]; SNRNP27 (IntAct/BioGRID) [PMID 28514442, 33961781]; SNX1 (BioGRID) [PMID 35831314]; SPECC1 (BioGRID) [PMID 36736316]; SQSTM1 (BioGRID) [PMID 33545068]; SRSF3 (BioGRID) [PMID 35831314]; SSUH2 (BioGRID) [PMID 33961781]; ST13 (BioGRID) [PMID 35831314]; STAU1 (BioGRID) [PMID 30948266, 36232890]; SUB1 (IntAct/BioGRID) [PMID 32707033]; SUV39H2 (BioGRID) [PMID 33961781]; TBC1D9 (BioGRID) [PMID 33961781]; TGM2 (BioGRID) [PMID 35831314].
SLK interacts with TIPARP (BioGRID) [PMID 35439318]; TNFRSF1B (BioGRID) [PMID 33961781]; TRIM28 (BioGRID) [PMID 35831314]; TRIM33 (BioGRID) [PMID 35831314]; TRIM67 (BioGRID) [PMID 36215168]; TTC4 (BioGRID) [PMID 22863883]; UCHL5 (BioGRID) [PMID 35831314]; USP48 (BioGRID) [PMID 35831314]; VIRMA (BioGRID) [PMID 29507755]; WASF2 (BioGRID) [PMID 35831314]; WDR44 (BioGRID) [PMID 35831314]; YAP1 (IntAct/BioGRID) [PMID 32707033]; YWHAB (BioGRID) [PMID 26344197, 35831314]; YWHAG (BioGRID) [PMID 35831314]; YWHAQ (BioGRID) [PMID 35831314]; YWHAZ (BioGRID) [PMID 26344197]; ZBTB2 (BioGRID) [PMID 33961781]; ZDHHC5 (IntAct) [PMID 31402609]; ZIM2 (BioGRID) [PMID 33961781]; ZRANB1 (BioGRID) [PMID 35944360].